Gene list: Glycine
Species: Homo sapiens
Database: Harmonizome dataset DrugBank Drug Targets
Description: The simplest (and the only achiral) proteinogenic amino acid, with a hydrogen atom as its side chain. (Chemical Entities of Biological Interest Ontology, CHEBI_15428)
Link: http://www.drugbank.ca/drugs/DB00145
Set type: drug
Association: protein-drug associations by manual literature curation
Measurement: association by literature curation

Genes (31):
SHMT2, SLC6A9, GARS1, SLC32A1, GRIN3B, SLC36A1, GSS, GRIN2C, GPR18, GLRA2, GLDC, ALAS2, AGXT, SLC16A10, SHMT1, ALAS1, GATM, GLRA3, SLC6A5, GLYATL1, AGXT2, GLYAT, GCAT, GRIN2A, PIPOX,
GCSH, GLRB, GLYATL2, BAAT, GNMT, GLRA1
